Organism: Homo sapiens
Source: Enrichr library Jensen DISEASES
Set type: genes associated with a disease
Resource: http://diseases.jensenlab.org/

Genes (45):
AHSP, ATRX, BCL11A, BCS1L, CD34, CYGB, DAXX, EIF2AK1, ENTPD1, EPB41, EPO, ERFE, GATA1, GDF15, GUF1, GYPA, H3-3A, HAMP, HBA1, HBA2, HBB, HBD, HBE1, HBG1, HBG2,
HBQ1, HBS1L, HBZ, HFE, HP, INTS5, KLF1, LRBA, NPRL3, OR51B5, OR51V1, OR52A1, OR52A5, SCN2A, TF, TFR2, TFRC, TMPRSS6, UGT1A1, UGT1A6

Set: Thalassemia
